# melanin metabolic process

Organism: Homo sapiens
Source: Harmonizome dataset GO Biological Process Annotations
Set type: biological process
Association: gene-biological process associations from curated gene annotations
Measurement: association by literature curation

The chemical reactions and pathways involving melanins, pigments largely of animal origin. High molecular weight polymers of indole quinone, they are irregular polymeric structures and are divided into three groups: allomelanins in the plant kingdom and eumelanins and phaeomelanins in the animal kingdom. (Gene Ontology, GO_0006582)

Genes (14):
- OCA2 (OCA2 melanosomal transmembrane protein)
- PMEL (premelanosome protein)
- TYRP1 (tyrosinase related protein 1)
- MYO5A (myosin VA)
- MC1R (melanocortin 1 receptor)
- SLC45A2 (solute carrier family 45 member 2)
- ASIP (agouti signaling protein)
- DDT (D-dopachrome tautomerase)
- BCL2 (BCL2 apoptosis regulator)
- CITED1 (Cbp/p300 interacting transactivator with ED-rich tail 1)
- DCT (dopachrome tautomerase)
- TYR (tyrosinase)
- CTNS (cystinosin, lysosomal cystine transporter)
- TRPC1 (transient receptor potential cation channel subfamily C member 1)

Link: http://amigo.geneontology.org/amigo/term/GO:0006582
